retinitis pigmentosa 43
Rattus norvegicus, Alliance of Genome Resources disease annotations

A retinitis pigmentosa that has material basis in mutation in the PDE6A gene on chromosome 5q31-q33.

Identifier: DOID:0110379
Synonyms: PDE6A-RELATED CONDITION; PDE6A-RELATED DISORDERS; Rod-cone dysplasia 3; RP43
Parent terms: is a retinitis pigmentosa
Evidence codes: IEA electronic annotation

Associated genes (1):
- Pde6a (phosphodiesterase 6A): implicated via orthology, IEA based on PDE6A (Hsa)
